myeloid dendritic cell differentiation
Mus musculus, Gene Ontology annotations

The process in which a monocyte acquires the specialized features of a dendritic cell, an immunocompetent cell of the lymphoid and hemopoietic systems and skin.

Identifier: GO:0043011
Parent terms: is a myeloid dendritic cell activation; is a myeloid leukocyte differentiation; is a dendritic cell differentiation
Child terms with annotated genes: Langerhans cell differentiation (2)
Aspect: biological process
Evidence codes: IDA direct assay; IEA electronic annotation; IMP mutant phenotype; ISO sequence orthology; ISS sequence or structural similarity

Genes annotated directly (22):
- Pirb (paired Ig-like receptor B): acts upstream of or within, IMP PMID:12021780
- Batf (basic leucine zipper transcription factor, ATF-like): involved in, IMP PMID:22992524; IEA
- Irf4 (interferon regulatory factor 4): acts upstream of or within, IMP PMID:15184678 | involved in, IMP PMID:22992524
- Csf2 (colony stimulating factor 2 (granulocyte-macrophage)): acts upstream of or within, IDA PMID:12021780 | involved in, IEA; ISO
- Dcstamp (dendrocyte expressed seven transmembrane protein): involved in, IDA PMID:17713547
- Tgfbr2 (transforming growth factor, beta receptor II): acts upstream of or within, IMP (occurs in skin; results in acquisition of features of Langerhans cell) PMID:17938236
- Tgfb1 (transforming growth factor, beta 1): acts upstream of or within, IMP (occurs in skin; results in acquisition of features of Langerhans cell) PMID:17938236
- Tnfsf9 (tumor necrosis factor (ligand) superfamily, member 9): involved in, ISO; IEA
- Ltbr (lymphotoxin B receptor): acts upstream of or within, IMP PMID:23913046
- Rbpj (recombination signal binding protein for immunoglobulin kappa J region): acts upstream of or within, IMP PMID:23913046
- Psen1 (presenilin 1): acts upstream of or within, IMP PMID:23913046
- Spi1 (Spi-1 proto-oncogene): acts upstream of or within, IMP PMID:10648399
- Relb (Relb proto-oncogene, NFKB subunit): acts upstream of or within, IMP PMID:14499111; IMP PMID:7845467
- Il4 (interleukin 4): involved in, ISO
- Camk4 (calcium/calmodulin-dependent protein kinase IV): involved in, ISS; ISO
- Ubd (ubiquitin D): involved in, ISS; IEA; ISO
- Gimap3 (GTPase, IMAP family member 3): involved in, ISO
- Batf3 (basic leucine zipper transcription factor, ATF-like 3): acts upstream of or within, IMP (results in acquisition of features of CD103-positive dendritic cell) PMID:23913046 | involved in, IMP PMID:19008445; IEA
- Notch2 (notch 2): acts upstream of or within, IMP (results in acquisition of features of CD11b-positive dendritic cell) PMID:23913046
- Batf2 (basic leucine zipper transcription factor, ATF-like 2): involved in, IMP PMID:22992524
- Traf6 (TNF receptor-associated factor 6): acts upstream of or within, IMP PMID:14499111
- Gimap5 (GTPase, IMAP family member 5): involved in, ISO

Further genes annotated to more specific terms (2):
Itgb6, Itgb8
